# ICAM1

Organism: Homo sapiens
Source: miEAA, miRTarBase mature

microRNAs (34):
- hsa-miR-1255a
- hsa-miR-1255b-5p
- hsa-miR-1256
- hsa-miR-141-5p
- hsa-miR-146a-5p
- hsa-miR-155-5p
- hsa-miR-17-3p
- hsa-miR-17-5p
- hsa-miR-21-5p
- hsa-miR-221-3p
- hsa-miR-222-3p
- hsa-miR-2467-5p
- hsa-miR-296-3p
- hsa-miR-31-5p
- hsa-miR-3186-3p
- hsa-miR-3188
- hsa-miR-32-5p
- hsa-miR-324-3p
- hsa-miR-329-3p
- hsa-miR-335-5p
- hsa-miR-362-3p
- hsa-miR-3941
- hsa-miR-3975
- hsa-miR-4643
- hsa-miR-466
- hsa-miR-4789-3p
- hsa-miR-485-5p
- hsa-miR-603
- hsa-miR-6884-5p
- hsa-miR-8485
- hsa-miR-92a-3p
- hsa-miR-92b-3p
- hsa-miR-93-5p
- hsa-miR-98-5p
